Organism: Canis lupus familiaris
Source: Gene Ontology annotations
Aspect: biological process
Evidence codes: IEA electronic annotation

Genes annotated directly (2):
- MDFIC (MyoD family inhibitor domain containing): involved in, IEA
- DHX9 (DExH-box helicase 9): involved in, IEA

GO term: positive regulation of viral transcription
Any process that activates or increases the frequency, rate or extent of viral transcription.
Identifier: GO:0050434
Synonyms: up regulation of viral transcription; up-regulation of viral transcription; upregulation of viral transcription
Parent terms: is a regulation of viral transcription; is a positive regulation of viral process
Regulates: positively regulates viral transcription
